Organism: Mus musculus
Source: miEAA, GO Annotations indirect mature

microRNAs (1):
mmu-miR-210-3p

microRNA set: negative regulation of alpha-beta T cell proliferation (GO:0046642)
